REC107
Saccharomyces cerevisiae, YeastEnrichr library PPI Hubs BioGRID 2018

Set type: interaction partners of the named gene

Genes (51):
- CDC3 (septin CDC3)
- ULP1 (SUMO protease ULP1)
- KIN3 (serine/threonine protein kinase KIN3)
- HDA2 (Hda2p)
- NAM7 (ATP-dependent RNA helicase NAM7)
- DAD2 (Dad2p)
- EAF1 (Eaf1p)
- RPT5 (proteasome regulatory particle base subunit RPT5)
- REC107 (Rec107p)
- NOP53 (Nop53p)
- DAD4 (Dad4p)
- MPS2 (Mps2p)
- TOP1 (DNA topoisomerase 1)
- STE50 (Ste50p)
- ERP3 (Erp3p)
- CAT8 (DNA-binding transcription factor CAT8)
- TSC11 (TORC2 complex subunit TSC11)
- NAB2 (mRNA-binding protein NAB2)
- GZF3 (Gzf3p)
- COG3 (Golgi transport complex subunit COG3)
- IPI3 (chromatin-binding/pre-rRNA-processing protein IPI3)
- HMS2 (Hms2p)
- NAM8 (Nam8p)
- HEK2 (Hek2p)
- VAC14 (Vac14p)
- STP22 (ubiquitin-binding ESCRT-I subunit protein STP22)
- SPO21 (Spo21p)
- YAP6 (Yap6p)
- GIM4 (tubulin-binding prefolding complex subunit GIM4)
- GOPC
- GMCL1
- STB2 (Stb2p)
- DYN1 (dynein heavy chain)
- MER1 (Mer1p)
- CCR4 (CCR4-NOT core exoribonuclease subunit CCR4)
- COY1 (CCAAT displacement transcription factor COY1)
- BIK1 (Bik1p)
- REC114 (Rec114p)
- HOB2 (Hob2p)
- YSW1 (Ysw1p)
- SPC72 (gamma-tubulin complex subunit SPC72)
- SNF7 (ESCRT-III subunit protein SNF7)
- MCM16 (Mcm16p)
- MEI4 (Mei4p)
- XRS2 (Xrs2p)
- SMY1 (Smy1p)
- SPC105 (kinetochore-microtubule binding complex subunit SPC105)
- DHH1 (DExD/H-box ATP-dependent RNA helicase DHH1)
- SPP1 (Spp1p)
- BUD27 (prefoldin-like protein)
- MPT5 (Mpt5p)
